microRNA: hsa-miR-150-3p
Species: Homo sapiens
Database: DIANA-TarBase v9

Targets supported by HITS-CLIP (1):
- SON (SON DNA and RNA binding protein)

Targets supported by HITS-CLIP, PAR-CLIP (1):
- MARCHF7 (membrane associated ring-CH-type finger 7)

Targets supported by PAR-CLIP (196):
AAR2, ACAD8, ACTB, ADPGK, AFF4, AGPS, AMMECR1, ANKFY1, ANO6, AP3B1, ARHGAP5, ARHGEF39, ARID5B, ARL6IP1, ATF7IP, ATL1, AVL9, B2M, BCL10, BHLHE22, BMAL1, BTAF1, C4orf46, C6orf47, CASK,
CCDC126, CCL22, CCNB2, CCNG1, CD274, CDC27, CDK19, CDKN1A, CDKN1B, CELF1, CKAP5, CMPK1, CNEP1R1, CNOT1, COP1, COPB2, COPS3, CPEB2, CTTNBP2NL, CYFIP2, DCAF7, DUSP1, DYNC1LI1, DYRK1A, EFCAB14,
ELOA, EML4, ENO1, ERI3, ETS1, FAM107B, FAM120AOS, FAR1, FBXO11, FMNL3, FMR1, FNDC3B, FOXN2, FZD6, GFOD1, GLCCI1, GMEB1, GNL3L, GRK3, GTF2A2, HACE1, HELZ, HMGB2, HUWE1, IFT56,
IGF2BP2, IPO8, IQSEC1, IRF2BP2, ITPR1, JMJD1C, KHDC4, KHDRBS1, KIAA1671, KIF5B, KLHL11, KLHL14, KLHL24, KMT2E, LAMTOR3, LHFPL6, LIMA1, LOC128125822, LSM14A, MAP3K5, MARK2, MDM2, MGA, MRPL30, MRPS30,
MT-ND4, MXD4, MYO7B, NCF2, NCK2, NDUFA12, NDUFA8, NDUFB10, NETO2, NFYC, NR3C1, NRAS, NUDT21, NUFIP2, NUP35, OXCT1, PAK1, PANK2, PARM1, PKN2, PNMA1, PPM1B, PPM1D, PPP1R11, PPP1R2,
PRKAR1A, PRMT5, PRPF8, PTBP3, PTPN1, PXMP4, RAB11A, RAD21, RBM23, RBSN, RC3H2, REV3L, RFX1, RINT1, RMND5B, RNF38, RPL15, RRAS2, RUSF1, S100A8, SEC24B, SEPTIN2, SF3B2, SFXN1, SGK1,
SH3GL2, SLC16A6, SLC30A7, SLC35B3, SLC38A2, SLC7A7, SLU7, SNX6, SOS1, SP2, SPPL3, SS18, ST7, STARD4, STK4, TBL1XR1, TIPARP, TM9SF4, TMEM123, TMEM185B, TMOD3, TNKS2, TP53, TRIAP1, TXNDC12,
UBE2W, UBE2Z, UBN2, UBP1, UCK2, USF3, USP10, VAPB, VPS37A, XIAP, ZBTB20, ZC3H14, ZC3HC1, ZNF101, ZNF107, ZNF160, ZNF197, ZNF28, ZNF622, ZNF675, ZNF792

Targets supported by qCLASH (1):
SPINT1
